Nr1h4 (nuclear receptor subfamily 1, group H, member 4) (part 2 of 4)
Mus musculus, UniBind robust binding sites

Method: ChIP-seq peaks with a well-placed motif match, within 1000 bases of a transcription start site; from most of the collection's experiments

Genes with a site, most supported first, continued:
Gm29427, Nuak2, Btg2, ENSMUSG00000101955, Gpr25, Camsap2, Uchl5, Ro60, Gm29170, Rgs2, Hmcn1, Arpc5, Rgl1, Lamc1, Rgs8, Tor1aip1, 4930523C07Rik, ENSMUSG00000104111, Cacybp, 4933417C20Rik, Rabgap1l, F5, Gm16548, Sft2d2, Rcsd1,
Tada1, Aldh9a1, Uap1, Gm37748, ENSMUSG00000099119, Pfdn2, Nit1, Alyref2, ENSMUSG00000091993, ENSMUSG00000094668, Ncstn, Copa, Cox20, ENSMUSG00000086350, Hnrnpu, Tfb2m, Cnst, Cdc42bpa, Psen2, Gm31728, Lbr, Srp9, 1700047M11Rik, Dusp10, 1700056E22Rik,
C130074G19Rik, Tgfb2, Gm29491, Flvcr1, ENSMUSG00000097845, Ppp2r5a, A130010J15Rik, A330023F24Rik, Gm16897, Esr1, Pcmt1, Lats1, Cited2, Nhsl1, Map3k5, Tbpl1, LOC139637970, Arg1, ENSMUSG00000112758, L3mbtl3, Rnf217, Gm47485, Hdac2, ENSMUSG00000065870, Snord3a,
Ostm1, Bend3, Mtres1, Hsf2, 4930467K11Rik, Smpdl3a, Ranbp2, Septin10, Sowahc, Anapc16, Ascc1, Psap, Sgpl1, D830039M14Rik, Vps26a, Reep3, Cisd1, Cabin1, Ddt, Ftcd, Gatd3a, Pdxk, Cbarp, Midn, Pwwp3a,
Dazap1, Apc2, Adamtsl5, Plk5, Mbd3, Klf16, Csnk1g2, Pias4, Zfr2, Hmg20b, Mfsd12, Gm16104, Tle6, Tdg, Txnrd1, Slc41a2, Fbxo7, ENSMUSG00000097692, Chpt1, Tmcc3, Cradd, Nudt4, Pawr, Osbpl8, Bbs10,
Slc35e3, Cand1, Gm48435, Xpot, Mirlet7i, ENSMUSG00000112237, Mon2, B4galnt1, Rdh16, Atp5f1b, ENSMUSG00000111947, Snord59a, Baz2a, Gls2, Apof, Pa2g4, Dgka, Bloc1s1, Rnf185, 8430429K09Rik, Tbc1d10a, Zmat5, Uqcr10, Znrf3, Nudcd3,
A730071L15Rik, H2az2, Snora9, Snhg15, Cobl, Rab1a, Cep68, Sertad2, Lgalsl, Gm12037, Gm12050, Tmem17, Rel, Ubtd2, Nudcd2, Hmmr, Rnf145, Clint1, Tbc1d9b, Sqstm1, Maml1, Canx, Sar1b, Hspa4, Rad50,
Mir7671, Slc22a4, Rapgef6, Hint1, Rnf187, 2310033P09Rik, ENSMUSG00000072898, Arf1, Wnt9a, Mprip, ENSMUSG00000081578, Map2k3, Map2k3os, Gm45605, Epn2, Zswim7, Ttc19, Snord49b, Snord49a, 2410006H16Rik, Map2k4, Tmem220, Ndel1, Slc25a35, Tmem107,
Gm12309, Nlgn2, Tmem256, Slc2a4, Alox12e, Spag7, Zfp3, C1qbp, Zzef1, Cyb5d2, Pafah1b1, Mnt, Srr, Smg6, Rtn4rl1, Rflnb, Tlcd3a, Nsrp1, Mir423, Dhrs13, Dhrs13os, Fam222b, Traf4, Nf1, Mir193a,
Rnf135, Cdk5r1, Myo1d, Synrg, Aatf, Dhrs11, 4930502E09Rik, Ggnbp2, Tubd1, Rps6kb1, Cltc, Dhx40, Mtmr4, Srsf1, Gm11508, Pctp, Tob1, Pdk2, Atp5mc1, Sp2, Scrn2, Kpnb1, Psmb3, Fbxo47, Gm11630,
Fbxl20, Psmd3, ENSMUSG00000085955, Igfbp4, Nkiras2, Stat5b, Coasy, Plekhh3, Rpl27, Brca1, Dhx8, Nags, ENSMUSG00000087339, Atxn7l3, Gpatch8, Hexim2, Arf2, Kansl1, Tanc2, Map3k3, Smarcd2, E030025P04Rik, Amz2, Arsg, Slc16a6,
Sstr2, Nat9, Slc38a12, Jpt1, Galk1, H3f3b, Trim47, Rnf157, Usp36, Engase, Tepsin, Ndufaf8, Mrpl12, Npb, Notum, ENSMUSG00000053613, Aspscr1, Wdr45b, Asxl2, 1110002L01Rik, Apob, Hs1bp3, Pum2, Rdh14, Pdia6,
Gm22748, Gm19196, Taf1b, Kidins220, ENSMUSG00000113774, Rps7, Rnaseh1, Gm31508, Sntg2, Dld, Bcap29, Hbp1, Bzw2, Ankmy2, Ifrd1, Gm7008, Mir1938, Pnpla8, Gm47096, Gm20403, Nfkbia, Brms1l, Sec23a, Prpf39, Fkbp3,
Atl1, Map4k5, Tmx1, L3hypdh, D830013O20Rik, Hif1a, Sgpp1, Fntb, Churc1, Gphn, Gm48226, Pigh, ENSMUSG00000097729, Gm30025, Srsf5, ENSMUSG00000112880, Cox16, Aldh6a1, Lin52, Abcd4, Ylpm1, Tmed10, Gm47819, Fos, Jdp2,
Gm47863, Irf2bpl, Gstz1, Pomt2, Galc, Gm47439, Spata7, Gm47138, 1700064M15Rik, Dglucy, Tc2n, Golga5, Ubr7, Gon7, Gm28051, Ccnk, Setd3, Ankrd9, Rcor1, Eif5, Mark3, 2810029C07Rik, Mir203, Brf1, 9230104M06Rik,
Pacs2, Sp4, Klf6, Larp4b, Dip2c, Lgals8, Ero1b, Psma2, Mrpl32, Mplkip, Sugct, H4c8, Gm11335, H1f4, Hfe, Gmnn, Acot13, Tdp2, Agtr1a, Foxc1, Wrnip1, D930007J09Rik, Psmg4, Cdyl, Fars2,
Lyrm4, Bloc1s5, Gm47400, Smim13, Tmem170b, ENSMUSG00000100071, Nol7, Mcur1, Nup153, ENSMUSG00000097375, Fam120a, Nfil3, Nsd1, Ddx46, Ubqln1, Dapk1, Gm47585, Zfp367, Gm47513, Ptdss1, Mterf3, Zfp712, ENSMUSG00000114516, Zfp458, Zfp595,
Tent4a, Ccnh, Atg10, Tent2, Pde8b, F2r, Iqgap2, Polk, Cert1, Gm48133, Hexb, Enc1, Ankra2, Utp15, Tnpo1, Ocln, Kdg4, Pik3r1, Srek1, Gpbp1, Pelo, Gm10734, Itga1, Gm49395, Paip1,
Tmem267, 3110070M22Rik, Zbtb35, Pxk, Slc4a7, Top2b, Thrb, Rtraf, Saysd1, Ap3m1, Adk, Gm47920, Zcchc24, Arf4, ENSMUSG00000090861, Stimate, Pbrm1, Gnl3, Dph3, Oxnad1, Mapk8, Bmpr1a, Gm49024, Gnpnat1, Gch1,
Naa30, Parp2, Rpph1, Gm49342, Pnp, Zfp219, Gm49086, Hnrnpc, Lrp10, ENSMUSG00000115767, Homez, Pabpn1, Dhrs4, Dcaf11, ENSMUSG00000053588, Rcbtb1, Cdadc1, Spryd7, Fam124a, Kif13b, Fzd3, Ephx2, Bnip3l, Ppp2r2a, Slc39a14,
Reep4, Itm2b, Ccdc122, Lacc1, Naa16, Bora, Mzt1, Pibf1, Dis3, Klf5, Uggt2, Gm16835, Stk24, Tmtc4, Selenop, Nadk2, Dnajc21, Rai14, 4930556M19Rik, Sub1, Mtmr12, Ropn1l, Gm49208, Sdc2, Rida,
Pop1, Vps13b, Ubr5, Gm49312, Derl1, Fbxo32, Gm15943, Rnf139, Gm49356, Sqle, Trib1, Efr3a, St3gal1, Dennd3, Rhpn1, Eef1d, Parp10, Grina, Cyc1, Hsf1, Bop1, Gpt, Commd5, Rpl8, Zfp647,
Gm22107, Eif3d, Josd1, Atf4, Tnrc6b, Adsl, Xpnpep3, St13, Tef, Ccdc134, Srebf2, Ndufa6, Gm19267, Cyp2d26, Mcat, 5031439G07Rik, Pkdrej, Zbed4, Selenoo, Yaf2, Zcrb1, Pphln1, Slc48a1, Gm34152, Tfcp2,
Dazap2, ENSMUSG00000097093, Galnt6, Atg101, Pcbp2, Naa60, Gm20695, Dnaja3, Hapstr1, Dexi, Snx29, Cpped1, Mrtfb, Bfar, Pphln1-ps1, Snai2, Cebpd, Pkp2, Yars2, Dnm1l, Crkl, Lztr1, Klhl22, ENSMUSG00000116777, Ranbp1,
Trmt2a, Tango2, Gnb1l, Rtl10, Yeats2, Tra2b, Ahsg, Eif4a2, Lpp, Il1rap, Atp13a3, Pak2, Fyttd1, Rubcn, Lrch3, Snx4, Itgb5, Kalrn, ENSMUSG00000086324, Kpna1, Igsf11, Naa50, Atp6v1a, Usf3, Cd47,
Cblb, Alcam, Nsun3, 4930453N24Rik, Zfp654, Cggbp1, Usp25, D16Ertd472e, Son, Gart, Mrps6, Slc5a3, Gm49711, Hlcs, Vps26c, Ets2, Scaf8, Gm21926, Arid1b, Synj2, Afdn, Srrm2, Eci1, Zfp598, Meiob,
Uqcc4, Ergic1, Lemd2, Nudt3, Gm49741, Cdkn1a, ENSMUSG00000117050, Pim1, Gm26885, U2af1, Pdxk-ps, Brd4, Gm26549, Marchf2, Cd320, H2-K1, Gm50336, Cfb, Ehmt2, Neu1, H2-Q2, H2-Q3, Cchcr1, Tcf19, Cdc5l,
B230354K17Rik, Abcc10, Pex6, Ubr2, Rab5a, Zfp119b, ENSMUSG00000106418, Plin3, Ralbp1, Twsg1, Washc1, Myl12b, Myl12a, Gm49909, Memo1, Strn, Hnrnpll, Srsf7, Ttc39d, Gemin6, Prepl, Camkmt, Calm2, Fbxo11, Mettl4,
2700099C18Rik, Map3k8, 4833419F23Rik, Gm50096, Zfp438, Kif5b, ENSMUSG00000117519, Mir1893, Gm28529, Wac, ENSMUSG00000117505, Mib1, Osbpl1a, Gm49970, Aqp4, Trappc8, Garem1, Mapre2, Mocos, Sap130, Map3k2, Nrep, Gm10549, Epb41l4aos, Gm23639,
Apc, Gm10548, Fam53c, Egr1, Pura, Ankhd1, Eif4ebp3, Dele1, 1700086O06Rik, Nr3c1, Yipf5, Dpysl3, Hsd17b4, Lox, Gm41724, Marchf3, Slc12a2, Rps14, Arhgef37, Adrb2, Gm9949, Wdr7, Nars1, ENSMUSG00000114210, Rnmt,
Mims1, Mbd2, Smad4, Myo5b, Rpl17, Gm23301, Snord58b, BC031181, Gm50313, Hdhd2, Epg5, Gm50209, Kmt5b, Rbm4b, Rela, ENSMUSG00000098865, Dpf2, Gm42067, Vegfb, Hnrnpul2, Ttc9c, Ddb1, Tkfc, Patl1, Gnaq,
Rfk, Ostf1, Nmrk1, Carnmt1, Gda, Cdc37l1, Ak3, Jak2, Ric1, A930007I19Rik, Asah2, Atad1, Pten, Lipa, Kif20b, Slc35g1, Lcor, Frat1, Sec31b, Ldb1, Nt5c2, Taf5, Gsto1, Add3, Smc3,
Mir5623, Pdzd8, Rab11fip2, ENSMUSG00000091378, Cacul1, ENSMUSG00000092655, Nmt2, Bend7, Optn, Proser2, Fbh1, Mindy3, Hacd1, Mir7655, Mllt10, Dnajc1, Arhgap21, Gm13375, Abi1, Acbd5, Ehmt1, Zmynd19, Mrpl41, Entpd8, Tubb4b,
Edf1, Tmem250, Pmpca, Entr1, Rxra, Sptan1, Dync2i2, Tbc1d13, Endog, Dolpp1, Tor1b, Ass1, Fubp3, Zbtb43, Pbx3, Mapkap1, Fbxw2, Psmd5, Rab14, Golga1, Arl5a, A430018G15Rik, Arl6ip6, Prpf40a, Pkp4,
Ccdc148, Marchf7, Cd302, Fign, Cobll1, ENSMUSG00000086881, Gm13632, Sp3, Atp5mc3, Lnpk, ENSMUSG00000087205, Agps, Itprid2, Itgav, Zdhhc5, Mtch2, Ddb2, F2, Harbi1, Atg13, Api5, Gm10801, Apip, Pdhx, Depdc7,
ENSMUSG00000099470, Rmdn3, Rtf1, Cdan1, Shf, Dut, Gabpb1, ENSMUSG00000098024, Ap4e1, Snrnp200, 1810024B03Rik, Stard7, ENSMUSG00000103957, Mal, Slc20a1, Gm56350, Nop56, Mrps26, 4930473A02Rik, Ap5s1, Pcna, ENSMUSG00000087377, Gpcpd1, Shld1, Macrod2,
Rrbp1, Snx5, Mgme1, Kat14, Pet117, Fkbp1a, ENSMUSG00000087433, Srxn1, H13, Asxl1, 2500004C02Rik, Commd7, Cdk5rap1, Pxmp4, Itch, Edem2, Nfs1, Romo1, Tti1, Rprd1b, Top1, Oser1, ENSMUSG00000099632, Sys1, Gm14302,
Gm20458, Wfdc3, Ctsa, Neurl2, Ncoa3, Gm11464, Slc9a8, Adnp, Zfp64, Mims2, Rab22a, Ppp4r1l-ps, Nelfcd, Ctsz, Prelid3b, Ppdpf, Zgpat, Arfrp1, Dnajc5, Snx16, Armc1, Fndc3b, Sec62, ENSMUSG00000097786, Zfp639,
Ndufb5, Mrpl47, Ttc14, Larp1b, Elf2, 4930577N17Rik, Rab33b, Gm38160, Ufm1, Rfxap, Rnf13, Tsc22d2, Arhgef26, Ssr3, ENSMUSG00000048916, Lekr1, Kpna4, Serpini1, Pdcd10, Golim4, Gm37256, Rapgef2, 6430573P05Rik, Fnip2, 4930589L23Rik,
Fga, ENSMUSG00000074513, Rps3a1, Gm37933, Lrba, Dclk2, Etv3, Smg5, Mir7011, Ube2q1, Ltap1, Ubap2l, Gm53012, Jtb, S100a16, Pi4kb, Anp32e, Polr3gl, Acp6, Prkab2, Sec22b, Gm15999, Hipk1, Dclre1b, Ap4b1,
Gm43064, Rsbn1, Prmt6, ENSMUSG00000105509, Slc72a1, Agl, Dpyd, ENSMUSG00000057359, Mir760, ENSMUSG00000105057, Bcar3, Camk2d, Ap1ar, Gm43653, Elovl6, Gm35986, Casp6, Sec24b, H2az1, ENSMUSG00000105676, Mttp, Trmt10a, Pkn2, 9530052C20Rik, Gm43646,
Sh3glb1, Zzz3, Ankrd13c, Lyn, Nsmaf, Rab2a, Ndufaf6, Ccne2, Ints8, Cibar1, Decr1, Usp45, ENSMUSG00000046219, Gm11906, Casp8ap2, Ube2j1, 4933421O10Rik, Pm20d2, Aco1, B4galt1, Sigmar1, Il11ra1, Tesk1, Hint2, Hrct1,
Glipr2, Gne, Zcchc7, Dcaf10, Aldh1b1, Abca1, Fktn, Orm3, Tmem268, Megf9, Tle1, Ptprd, ENSMUSG00000110373, Lurap1l, Dennd4c, Klhl9, Gm26566, Gm49890, Jun, Tm2d1, ENSMUSG00000088548, Usp1, Pgm1, Usp24, Cpt2,
Scp2, Zyg11b, Coa7, Kti12, Atpaf1, Gpbp1l1, Plk3, Atp6v0b, Ipo13, St3gal3, Frg2f1, Zfp69, Mfsd2a, ENSMUSG00000086443, Gm12915, Yrdc, 1110065P20Rik, Dlgap3, Ptp4a2, Epb41, ENSMUSG00000070717, ENSMUSG00000077323, Gm28872, Taf12, Snora73a,
Snhg3, Fam76a, Fgr, Tmem222, Zdhhc18, Pigv, Arid1a, Sh3bgrl3, Cep85, Pdik1l, Pafah2, Pithd1, Eloa, Luzp1, Cdc42, Camk2n1, Otud3, Akr7a5, Slc66a1, Epha2, Casp9, Vps13d, Gm13238, ENSMUSG00000082779, Exosc10,
Errfi1, 1700045H11Rik, Vamp3, Tas1r1, Ski, Mrpl20, Ccnl2, Cdk6, Fam133b, Gm43017, Gatad1, Akap9, Steap2, Gnai1, Napepld, Hycc1, Nub1, Kmt2c, Paxip1, Rbm33, Tyms, Preb, Ppm1g, Ywhah, Ctbp1,
Slbp, ENSMUSG00000106834, Letm1, Nsd2, Add1, Mir7036b, Grpel1, 2210406O10Rik, Slc2a9, Rab28, Ncapg, 1600023N17Rik, Stim2, Arap2, Pgcka1, Slc30a9, Bend4, ENSMUSG00000097840, ENSMUSG00000106832, Fryl, Ociad1, Gm43101, Ppat, Paics, Rest,
Gm9958, Ankrd17, Alb, Uso1, Naaa, Fgfrl1, Chfr, Pitpnb, ENSMUSG00000099219, Gm27680, Tfip11, Ankrd13a, 4930515G01Rik, Dynll1, ENSMUSG00000086368, ENSMUSG00000094377, ENSMUSG00000096243, Rplp0, Bicdl1, Wsb2, Spring1, Rnft2, Gm10390, Plbd2, Sh2b3,
Pptc7, Vps29, Rad9b, P2rx4, Anapc5, Setd1b, Bcl7a, ENSMUSG00000087336, Mlxip, Gm15747, Vps33a, Clip1, Gm43797, Gm42651, Zcchc8, Hip1r, Sbno1, ENSMUSG00000099144, Atp6v0a2, Aacs, Ran, Mrps17, Nipsnap2, Tmem248, Gm6598,
Sbds, Tyw1, Wbscr25, Mlxipl, Fzd9, Por, Gm16061, Styxl1, Mdh2, Ssc4d, Serpine1, Azgp1, Gpr146, Snx8, ENSMUSG00000084934, Ap5z1, Actb, Usp42, Zfp655, Rpl21, Urad, Hmgb1, Kl, Slc25a13, St7,
ENSMUSG00000098525, ENSMUSG00000098567, ENSMUSG00000098874, Grm8, Ahcyl2, Klhdc10, Chchd3, Creb3l2, Ezh2, Zfp777, Zfp746, ENSMUSG00000108117, Malsu1, Tra2a, Skap2, Gm44077, Plekha8, Abcg2, Serbp1, Eif2ak3, Polr1a, Ptcd3, St3gal5, Kcmf1, Gm44202,
Wbp1, Gm44287, Zfp638, Sec61a1, Gm44430, Kbtbd12, Mgll, ENSMUSG00000097730, Klf15, Hdac11, Rbsn, ENSMUSG00000097462, Foxp1, Sumf1, Bhlhe40, 0610040F04Rik, Tatdn2, Depp1, ENSMUSG00000042087, Zfp248, Ankrd26, Erc1, Hdhd5, Atp6v1e1, Usp18,
M6pr, Gapdh, Plekhg6, Smim10l1, Hebp1, H4c16, Gm43969, Dera, Aebp2, Med21, Mrps35, ENSMUSG00000063171, Sinhcaf, ENSMUSG00000085355, Dennd5b, Leng8, D030047H15Rik, Leng9, Ppp1r12c, Ppp6r1, Gm44878, Rpl28, Isoc2b, Zfp28, Clcn4,
Mir5620, Trim28, Zbed4-ps2, Nop53, ENSMUSG00000093249, Zc3h4, Tmem160, Strn4, Fkrp, Sympk, Foxa3, Apoc1, Cblc, Bcl3, Zfp574, Gsk3a, Hnrnpul1, Mia, Gm21983, Sptbn4, Supt5, Samd4b, Gmfg, Hnrnpl, Gm44702,
Fam98c, ENSMUSG00000099098, Zfp146, Gm5113, E130208F15Rik, Uba2, Gm12758, ENSMUSG00000086526, Garre1, Nudt19, ENSMUSG00000097509, Uri1, Ccne1, Zfp788, Etfb, Etfbl, ENSMUSG00000076036, 0610005C13Rik, Kdelr1, Saa4, Ldha, ENSMUSG00000094218, Tars3, Snrpa1, Arrdc4,
ENSMUSG00000087896, Ramac, Mesd, Gm49493, Pcf11, Rab30, ENSMUSG00000074024, Ddias, Prcp, Rsf1, Aamdc, Uvrag, Gm45185, Lipt2, Anapc15, Numa1, Apbb1, Trim3, Mrpl17, Ppfibp2, Tmem9b, 4930431P19Rik, Dennd5a, Wee1, Zbed5-ps,
Mical2, Tead1, ENSMUSG00000085945, Copb1, 1110004F10Rik, ENSMUSG00000087621, Coq7, Acsm5, Thumpd1, Lyrm1, Dcun1d3, Mosmo, ENSMUSG00000097343, Dctn5, Palb2, Plk1, ENSMUSG00000086942, Tnrc6a, Atxn2l, Aldoa, Kctd13, Srcap, 1700008J07Rik, Orai3, Stx4a,
Bag3, Nsmce4a, Htra1, Dhx32, Fank1, Lrrc27, Stk32c, Gm45328, Mob2, Nap1l4, Saxo5, Gm7461, Abhd13, Lig4, Ankrd10, Mir7238, Tdrp, Kbtbd11, 6820431F20Rik, 2610005L07Rik, Atp7b, Alg11, Thsd1, Smim19, Slc20a2,
Gm30692, Hgsnat, Thap1, Tti2, Snord13, Ubxn8, Rbpms, Saraf, Dusp4, Vps37a, Cnot7, Asah1, Tlr3, Gm45542, Lrp2bp, Ankrd37, Cfap97, Cenpu, Casp3, Primpol, Rwdd4a, Trappc11, Hpgd, Hpf1, Sh2d4a,
Zfp964, Tm6sf2, Kxd1, Mpv17l2, Mrpl34, Colgalt1, Zfp709, Klf2, Eps15l1, Gm45779, Mir7068, Med26, Sin3b, Mmaa, ENSMUSG00000097174, Smad1, Otud4, Smarca5, Tecr, Ddx39a, Gm50464, Lonp2, Siah1a, ENSMUSG00000074178, Cnep1r1,
Cyld, Gm45640, Amfr, Mt1, Mmp15, Got2, Nfatc3, Slc7a6os, Prmt7, ENSMUSG00000060019, Utp4, Chtf8, Derpc, Nfat5, Tat, Znrf1, Cfdp1, Maf, Cdyl2, Gm45776, Mir7687, Cox4i1, Emc8, Gm27021, Fbxo31,
Slc7a5, ENSMUSG00000074052, Gm45893, Ankrd11, 2810013P06Rik, Spg7, Afg3l1, Galnt2, Egln1, Tsnax, Gm11168, Gm10719, Gm10717, Kbtbd3, Aasdhppt, Tmem123, Birc2, Birc3, Yap1, Gm45494, Cep126, Sesn3, Smco4, Ppan, Dnmt1,
Icam1, Fdx2, Gm49373, S1pr5, Gm48303, Ilf3, Dnm2, Smarca4, Kank2, Angptl8, Acp5, Eepd1, St3gal4, 4930581F22Rik, Cdon, Ei24, Tbcel, Arhgef12, Oaf, H2ax, ENSMUSG00000105072, Gm48853, Hmbs, Mpzl2, Pcsk7,
Rnf214, Sik3, Pts, Gm47077, Sik2, Fdx1, Poglut3, Skic8, Psma4, AY074887, Ube2q2, Snx33, Imp3, Csk, Celf6, ENSMUSG00000111147, Map2k5, Aagab, Iqch, Dpp8, Oaz2, Anxa2, Ccnb2, Mindy2, Polr2m,
Sh3bgrl2, Ttk, Dop1a, Nmnat3, Stag1, Cep63, Anapc13, Dnajc13, Gm37563, Pik3r4, Abhd14b, Abhd14a, Gnai2, Slc38a3, Rbm5, Gpx1, Usp4, Ndufaf3, ENSMUSG00000092915, ENSMUSG00000103103, Mir191, Mir425, Uqcrc1, Cdc25a, Setd2,
Dclk3, Oxsr1, Rpl14, Trak1, Nktr, Pomgnt2, ENSMUSG00000111873, Snrk, Exosc7, Zdhhc3, Tmem158, Sacm1l, Prickle3, Slc35a2, Bcor, Phf6, Atp11c, Idh3g, Tbl1x, Amer1, Efnb1, Fndc3c1, Fgd1, Rbbp7, ENSMUSG00000086695,
Xkr4, Atp6v1h, Adhfe1, Sgk3, Tcf24, ENSMUSG00000104025, Tram1, Stau2, Jph1, Phf3, Dst, Uggt1, Cnnm4, Sema4c, ENSMUSG00000087589, Inpp4a, ENSMUSG00000102231, Tsga10, Gm26805, Tbc1d8, Cnot11, Mrps9, Tex30, Gm18303, Gm31812,
Inpp1, Asnsd1, Gm28551, Asdurf, Sf3b1, Boll, 1700066M21Rik, 4930558J18Rik, Stradb, Trak2, Bmpr2, Wdr12, Nbeal1, Eef1b2, Ndufs1, ENSMUSG00000098850, Atic, Tns1, Ctdsp1, Tuba4a, Speg, Gm15179, Farsb, Wdfy1, Pid1,
Trip12, Fbxo36, 2810459M11Rik, Nucleolin, ENSMUSG00000073627, Dis3l2, Dgkd, Gm19582, Spp2, Ift54, Pask, Ppp1r7, Thap4, Atg4b, Epb41l5, Ptpn4, Dbi, 3110009E18Rik, Actr3, Lypd1, R3hdm1, Nucks1, Slc45a3, Gm29103, Klhdc8a,
Ppp1r15b, Gm26616, Etnk2, Gm1627, Adipor1, Rabif, Kdm5b, Arl8a, Ddx59, 9230116N13Rik, Dennd1b, Gm37045, Zbtb41, Dhx9, Ier5, Stx6, Ralgps2, ENSMUSG00000101905, ENSMUSG00000049881, Rasal2, Rc3h1, Vamp4, Mettl18, Firrm, Tiprl,
Pou2f1, Gm26665, Atf6, ENSMUSG00000053925, Dusp12, Gm26620, Ndufs2, B4galt3, Opn3, Chml, Sdccag8, Cep170, Adss2, Ahctf1, ENSMUSG00000073486, ENSMUSG00000104520, Lin9, Tmem63a, Wdr26, Smyd2, Tatdn3, Nsl1, Atf3, Ints7, Dtl,
G0s2, Zbtb2, Ppil4, Tab2, Stxbp5, ENSMUSG00000112146, Rab32, Bclaf1, ENSMUSG00000069713, Sgk1, ENSMUSG00000112397, Stx7, Smlr1, Gm29571, Hddc2, Nkain2, Rwdd1, Gm48045, Calhm6, Dse, Tube1, Fam229b, Slc60a2a, Slc16a10, Wasf1,
Cdc40, Fig4, Cd164, Ccdc162, Sec63, Pdss2, ENSMUSG00000111368, Qrsl1, Rtn4ip1, Prdm1, Gopc, Gm47580, Cep85l, Gm47641, ENSMUSG00000112175, Gcc2, Slc29a3, Tspan15, Sirt1, Tfam, Specc1l, Gstt3, Gm20441, Mif, Derl3,
Chchd10, Dip2a, Lss, Slc19a1, Pofut2, Gm10941, Gm49325, Ube2g2, Lrrc3, Trappc10, ENSMUSG00000112641, Gm30400, Bsg, Elane, Cirbp, Pcsk4, Reep6, Abhd17a, Gm29093, Btbd2, Slc39a3, Map2k2, Dohh, Tle5, Hcfc2,
Gm38560, Tcp11l2, Fhl4, Tmem263, Prdm4, Nup37, Parpbp, Bltp3b, Cdk17, Metap2, Gm18391, Btg1, E2f7, ENSMUSG00000112246, Gm28592, Tbc1d15, Yeats4, Gm48772, Dyrk2, Helb, Lemd3, Gns, Rassf3, Mir8104, Tsfm,
Ddit3, ENSMUSG00000092384, LOC139637967, Rdh18-ps, Naca, Spryd4, Ankrd52, ENSMUSG00000088393, Smarcc2, Mir8105, Esyt1, Gm29585, Pym1, Sec14l4, Ap1b1, Ppia, Ccm2, Gm24000, Tbrg4, Hus1, Slc1a4, Wdpcp, Mdh1, Ahsa2, 1700030C12Rik,
Gm47279, Sanbr, Vrk2, ENSMUSG00000068314, Cfap36, Mtif2, Rps27a, Clhc1, Rtn4, ENSMUSG00000083990, Asb3, Erlec1, Stk10, Pank3, Pttg1, Pwwp2a, Ttc1, Ublcp1, Trim41, Mgat1, Mapk9, Hnrnph1, Sec24a, Ube2b, Gm12204,
Cdkl3, Skp1, Irf1, Lyrm7, Slc36a1, Galnt10, Sap30l, 2010001A14Rik, Gemin5, Iba57, Pld6, Flcn, ENSMUSG00000087249, Cops3, Tom1l2, Drc3, Alkbh5, Llgl1, Top3a, Smcr8, Aldh3a2, Cenpv, Arhgap44, Zkscan6, Adprm,
Sco1, Myh10, Ctc1, Aurkb, Rnf227, Mpdu1, Mir1934, Plscr3, Phf23, Asgr1, Gltpd2, Pfn1, Camta2, Dhx33, Derl2, Mis12, Sgsm2, Ovca2, Cpd, Git1, Nufip2, Rab34, Bltp2, Sarm1, Suz12,
Rhot1, Zfp207, Lig3, Gm11423, Taf15, Tada2a, Ppm1d, Med13, ENSMUSG00000095969, Dgke, Utp18, Mbtd1, Acsf2, Fam117a, Gm11521, Snx11, Npepps, Gm11592, Snora21, Rpl23, Gm12359, Casc3, Eif1, Klhl10, Nt5c3b,
ENSMUSG00000099193, Acly, Rab5c, Psme3, Gm11618, Rundc1, Gm27029, Ptges3l, Mpp3, Hdac5, Mir8101, ENSMUSG00000082487, Meioc, Ccdc43, Dcakd, Gosr2, C130046K22Rik, Ftsj3, Psmc5, Snord104, Gm22711, ENSMUSG00000105884, Kpna2, Pitpnc1, Psmd12,
Prkca, Gna13, Gm11696, Fam20a, Abca5, Kcnj2, Vcf1, Gga3, Mrps7, Jmjd6, Mettl23, Mfsd11, Srsf2, Snhg20, ENSMUSG00000088529, Mir6516, Sec14l1, Birc5, Cbx2, Cbx4, Gm11752, Ccdc40, Tbc1d16, Endov, A930037H05Rik,
Cep131, Slc38a10, ENSMUSG00000085636, Nploc4, Mcrip1, Sirt7, Mir6936, Fn3krp, Rab10os, Dtnb, Itsn2, Gm3625, Fam228a, Ubxn2a, Matn3, E2f6, Hpcal1, Gm48398, Asap2, Mboat2, 2900060N12Rik, Dus4l, Cog5, Sypl1, 4933406C10Rik,
Crppa, ENSMUSG00000091007, Immp2l, Nova1, Gm43517, G2e3, Hectd1, Heatr5a, Egln3, Mipol1, Prps1l3, Mia2, Fbxo33, Klhl28, Togaram1, Klhdc2, Arf6, ENSMUSG00000052673, Vcpkmt, L2hgdh, Dmac2l, Sav1, Dact1, Pcnx4, Six4,
Cdc50b, Hspa2, 4930426I24Rik, Max, Plekhh1, Actn1, Gm47766, Dcaf5, Sipa1l1, Gm48242, Psen1, Numb, Acot1, Acot4, ENSMUSG00000113475, Ttll5, Erg28, Vash1, Tshr, Cep128, Rps6ka5, Ppp4r3a, D130020L05Rik, Cpsf2, Ndufb1,
Btbd7, Ppp4r4, Serpina3k, Serpina3m, Gm47650, Yy1, Gm34220, Mir544, Mirg, Dio3, Mir1247, Dio3os, Coa8, Bag5, Klc1, Tex22, Net1, Idi1, Gm48574, Gtpbp4, Gm48871, ENSMUSG00000088609, Mtr, Lyst, Ggps1,
Arid4b, Rala, ENSMUSG00000113528, Elmo1, Nkapl, Gm11338, H1f2, Mrs2, Dcdc2a, Bphl, Prpf4b, ENSMUSG00000113170, Eci2, Gm46411, Rreb1, ENSMUSG00000114638, Txndc5, Tbc1d7, Gm33195, Fam8a1, Nhlrc1, Tpmt, Kdm1b, Card19, Nxnl2,
Gadd45g, Arl10, Cltb, Zfp346, F12, Grk6, Pdlim7, Fam193b, Tmed9, Txndc15, Fbxl21, Idnk, Gm48295, Kif27, Rpl13-ps2, ENSMUSG00000021557, ENSMUSG00000114526, Gas1, Gm48488, Fancc, ENSMUSG00000102282, Ercc6l2, Cdc14b, 1810034E14Rik, Zfp729a,
ENSMUSG00000114923, Fastkd3, Mtrr, Exoc3, Rfesd, ENSMUSG00000089827, Cetn3, ENSMUSG00000097793, Rasa1, Msh3, Dhfr, Bhmt, Dmgdh, Bhmt2, Tbca, Btf3, Gm9828, Ptcd2, Mrps27, Bdp1, Gm2534, Mast4, Erbin, Trappc13, Trim23,
Shld3, Kif2a, 3830408C21Rik, Smim15, Elovl7, Plpp1, Snx18, Arl15, Ndufs4, Hcn1, Nnt, ENSMUSG00000116207, 4833420G17Rik, Nim1k, ENSMUSG00000114369, Abhd6, Kctd6, Cep15, Gm49355, Ube2e2, Plau, Samd8, Rps24, Zmiz1, Gm32307,
Gm18578, Slmap, Pde12, ENSMUSG00000096052, Mir7672, Il17rd, Ccdc66, Selenok, Il17rb, Chdh, Tkt, Gm17110, Ghitm, Prxl2a, Gm8127, ENSMUSG00000021846, Ap5m1, Exoc5, Ajuba, Eef1akmt1, 1700039M10Rik, Xpo4, Lats2, Gm49361, Ska3,
Mrpl57, Micu2, ENSMUSG00000097303, Fgf9, Nup58, Spata13, Rnaseh2b, Ints6, Wdfy2, Mir8098, Gata4, Xkr6, Sox7, Clu, Chrna2, Dpysl2, Gm5464, Bmp1, Fhip2b, Fndc3a, Lrrc63, Lcp1, Slc25a30, Kbtbd7, Tdrd3,
Uchl3, Cln5, Rbm26, Gpc5, Gpr180, Rap2a, Fbxo4, Rimoc1, Gm2093, Rpl37, Lmbrd2, Skp2, Gm48996, Zfp622, Otulin, Trio, Dap, Cpq, Matn2, Ankrd46, Ywhaz, Azin1, Gm49077, Atp6v1c1, Eny2,
Nudcd1, Aard, Tnfrsf11b, Mal2, Tmem65, Ndufb9, Tatdn1, Khdrbs3, ENSMUSG00000102028, Zfp707, Scrib, Puf60, Sharpin, Maf1, Fbxl6, Slc52a2, Cpsf1, Slc39a4, Vps28, Txn2, Tst, Mpst, Tmprss6, Cdc42ep1, Micall1,
Ddx17, Rpl3, ENSMUSG00000105167, Tab1, Gm49512, Mrtfa, 4930483J18Rik, Ep300, ENSMUSG00000080527, Rangap1, Xrcc6, Desi1, Cyb5r3, Gm49463, Tspo, Samm50, Nup50, Ttc38, Trmu, Gm49548, Creld2, Alg12, Plxnb2, Dennd6b, Ppp6r2,
Chkb, ENSMUSG00000079242, Gm44502, C230037L18Rik, Rabl2, Alg10, Mir7648, Tmem117, Dnajc22, Cox14, Cers5, Spryd3, Rarg, Slc61a1, Copz1, Zfp597, Trap1, Crebbp, Glis2, Usp7, Clec16a, Rsl1d1, 2610020C07Rik, Ercc4, Ntan1,
ENSMUSG00000099314, Mpv17l, Cep20, Fgd4, Mapk1, Med15, Dgcr2, Gm20518, Dgcr6, Dgcr8, Septin5, Eif4g1, Clcn2, Magef1, Senp2, P3h2, Hes1, Fam43a, Ppp1r2, Ncbp2, Ncbp2as2, Pigx, Cep19, 1700007L15Rik, Iqcb1,
Eaf2, Polq, Ndufb4, Fstl1, Zdhhc23, Ift57, Senp7, Filip1l, St3gal6, Cpox, Pros1, Btg3, Gabpa, Atp5pf, Sod1, Hunk, Mis18a, Synj1, Ifnar2, Il10rb, A930006K02Rik, Gm49626, Gm49625, Cryzl1, Setd4,
Dop1b, B230307C23Rik, ENSMUSG00000097874, ENSMUSG00000116838, ENSMUSG00000023809, Rsph3a, Gm1604a, Prkn, Pacrg, Gm24794, Igf2r, Mrpl18, Tcp1, Acat3, Acat2, Smoc2, Phf10, Rgmb, Zfp160, Zfp983, ENSMUSG00000117070, ENSMUSG00000117049, Gm53023, Pdpk1, Amdhd2
